mitochondrial matrix
Homo sapiens, Harmonizome dataset GO Cellular Component Annotations 2025

The gel-like material, with considerable fine structure, that lies in the matrix space, or lumen, of a mitochondrion. It contains the enzymes of the tricarboxylic acid cycle and, in some organisms, the enzymes concerned with fatty acid oxidation. (Gene Ontology, GO_0005759)

Link: http://amigo.geneontology.org/amigo/term/GO:0005759
Set type: cellular component
Association: gene-cellular component associations from curated gene annotations
Measurement: association by literature curation

Genes (408):
DBT, MRPL34, MDH2, PDSS2, ACSF2, PCK2, ATP5F1A, UQCC2, POLDIP2, SDHA, SPATA18, NAGS, CMC1, ACOT9, NRDC, MRPS22, LDHAL6B, KARS1, DGUOK, TRIT1, LYRM7, FPGS, PRIMPOL, HSPE1, FASTKD1,
PDE2A, GPT2, OAT, YWHAG, ISCA1, THEM4, ACSM6, MTG1, PYCR1, PDE12, ETFBKMT, HSPA9, NDUFS3, PDHB, ATP5F1D, CBR4, RPS3, ACSM1, OXSM, ECH1, SOAT1, NIPSNAP2, ADPRS, POLRMT, AUH,
ALAS1, ARL2, MRPL9, IBA57, IDH3G, SOD2, OXCT2, CLPX, MRPL11, TFAM, SUCLA2, YARS2, PCDHGA5, MRPL48, LONP1, HMGCS2, QARS1, ATP5F1E, ACOT2, AK3, ALDH7A1, NUDT1, MRPL13, ERAL1, RCC1L,
SUCLG1, ALAS2, PIN4, FAHD1, PUS1, RPUSD4, SOD1, SDHAF3, PDHX, FASTKD5, PMPCA, NUDT9, MRPL37, ACADM, PITRM1, LARS2, PDK2, BCKDK, DHFR2, SMDT1, TFB1M, FDX2, SDHAF4, PMPCB, NDUFB8,
MTRFR, RPUSD3, FOXO3, PDHA2, WARS2, PYROXD2, MRPL12, NAXD, OGDH, COQ5, FDPS, ABAT, CDK1, TRMT2B, MTHFD1L, MRPL43, SIRT4, SARDH, LIPT2, MRM1, ECHS1, NME6, ALKBH7, ALDH1B1, MMAB,
MRPL40, MMUT, GARS1, HSD17B8, HSD17B10, FASTK, UQCRFS1, HMGCL, ACSM4, ACADVL, MTG2, CA5A, SIRT3, SUCLG2, PDPR, AADAT, MTERF4, ISCA2, NDUFAF8, BCAT2, DECR1, C1QBP, REXO2, LDHD, FASTKD3,
ACOT11, MIURF, DLST, ACADS, FLAD1, MRPL57, GLRX5, ALDH4A1, NMNAT3, DNAJC15, OGG1, TIMM44, ETNPPL, DHX30, MRPL32, HIBADH, GOT2, MRPS34, NUDT2, PCDHB11, SUPV3L1, MRPS10, TFB2M, PRDX3, NAXE,
LRRK2, PCCB, LACTB2, NUBPL, LRPPRC, METTL4, GRPEL1, ACSS3, NGRN, METTL8, BCKDHB, COASY, METTL15, DTD1, SP8, PHYKPL, RARS2, TEFM, ACAD10, PDHA1, ACSS1, SUOX, MTERF3, DMGDH, MRPL51,
NDUFS8, MECR, CDK5RAP1, MRPL20, MRPL49, ACSF3, BCO2, FDX1, MRPL39, HSPD1, MLYCD, PDP2, PCCA, ALDH1L2, SSBP1, TRMT5, FASTKD4, LIPT1, NT5M, GRPEL2, NSUN3, TRMT61B, NFS1, HPDL, GLYAT,
THEM5, DNAJC19, GSTZ1, AGXT2, PPTC7, FXN, NDUFA9, IVD, ALDH18A1, ETFA, SDHAF1, OXCT1, BDH1, ACO2, PRKCA, ETHE1, PNPT1, LDLR, FASTKD2, ECI1, LIAS, ACAD8, ISCU, PPA2, MTRF1L,
NR3C1, MTERF2, ACP6, MRPS15, NFU1, MRPL18, FDXR, ARHGAP11B, NDUFAF7, PDSS1, NDUFS7, ALDH5A1, HIBCH, DLAT, MRPL30, PRORP, ACSM5, METTL17, MYG1, MCCC2, TMLHE, ACADSB, MCCC1, AASS, NADK2,
OGDHL, AKR1B15, ACADL, MPST, MTHFD2, BCKDHA, IARS2, TRUB2, MCEE, PLPP6, CCAR2, D2HGDH, PDK3, DHTKD1, PABPC5, GRID1, PPM1K, GSTK1, ELAC2, IDH3A, GRSF1, SLIRP, MARS2, GLS2, TRMT10C,
CDKN2A, PDPK1, CLPP, SHMT2, OTC, ADHFE1, FARS2, NDUFS1, HOGA1, HAGH, ABCE1, TK2, CS, ABHD10, GCDH, TXN2, MRPL58, MTERF1, ATXN3, PAM16, DARS2, MMAA, DGLUCY, CASQ1, IDH3B,
POLG2, CYP11A1, GLDC, SDHB, ACSM3, GSR, HTD2, ERBB4, CYP27A1, ALDH6A1, MRPS2, MTRES1, LYRM4, PTCD3, BOLA3, MRM2, OXA1L, PDK4, GFM2, FOXO3B, IDH2, MAIP1, GFM1, NIPSNAP1, GCSH,
AURKAIP1, POLGARF, RIDA, PM20D1, PTCD1, DNAJA3, PGK1, MTHFD2L, AK4, MRPS14, ATP5F1B, TYMS, CD163L1, ALDH2, CSKMT, ARG2, ACAA2, PRDX5, NDUFAB1, ATP5PB, MRM3, ACSS2, MCAT, ARL2BP, MRRF,
PROC, TWNK, HYKK, ANGEL2, NUDT13, SIRT5, MRPL35, TRAP1, TXNRD2, RNASEL, ACSM2A, ST20-MTHFS, CCNB1, GPX1, RTN4IP1, BLOC1S1, ABHD11, CA5B, ASPNAT, GADD45GIP1, AMT, ATP5F1C, TSTD1, NDUFS2, SARS2,
ACSM2B, ETFB, NSUN4, FTMT, PYCR2, TRNT1, HADH, TP53AIP1
